# Anteromedial nucleus, ventral part

Organism: Mus musculus
Source: Enrichr library Allen Brain Atlas
Set type: genes expressed above or below the brain average in a brain structure
Resource: http://www.brain-map.org/

Up-regulated or higher (301):
Mrpl41, Tmem215, Gpr22, Amotl1, Pik3c2a, Npl, Cit, Npb, Creg1, Calb1, Meig1, Cbx4, Mrps28, Spty2d1, Dock6, Septin10, Fign, Tnfsf13, Ogg1, Kcnj12, Rorb, Pcsk2, LOC102288414, Slc35f1, Phka2,
Troap, Six3, Pakap, Xrra1, Kcnc2, Crybb3, Gast, C2ORF88, Nudt7, Phf5a, C15ORF26, Adgrg6, Cybb, Rbm27, Nkd1, Clmn, Ppp4r4, Trit1, Ripk4, Sh3bgrl, Ero1b, Chrna4, Abhd12b, Il20, Lbh,
Corin, Tcf7l2, Slc5a9, Zfp804a, Apobec4, Tsga13, Samd5, Ccdc136, Vangl1, Gpr4, Fhdc1, Hnrnph3, Smad2, Hip1r, Thsd1, Awat2, Phlpp1, Oprm1, Gtf2ird1, Zfp579, Ctnnd1, Snx29, S1pr3, Tlcd2, Gnb3,
Gpx1, Kcnk15, Ppp1r9b, Sh3d19, Oplah, Slc15a5, Nkain2, Slitrk6, Tln2, Mef2a, Fryl, Avpi1, Spata22, Ramp3, Hsd17b14, Adra2b, Triobp, Inpp4b, Ptpn4, C1ORF95, Grm1, Grid2ip, Brdt, Plin4, Ankrd34c,
Mrgprd, Ptpn3, Scn5a, Cntn3, Pak1ip1, Cd3d, Zbtb7b, Iah1, Col2a1, Adprhl1, Zfp423, Hydin, Gpr12, Igsf9b, Anapc7, Pcdhgc3, Hoxb8, Ly6g6c, Zic1, Stard6, C6ORF163, AKR1C4, Gdpd2, Dpys, Lancl3,
Kcnn3, Mical2, Or4k5, P2ry1, Tgfb1, Tsg101, Camk2d, G2e3, Prox1, Rrad, Mefv, Greb1, Egr4, Mgat5b, St3gal4, Zcchc3, Dph3, Crb1, Cep295nl, Stx11, Tgds, Postn, Sema4g, Cacng4, Zap70,
Ap2m1, Klk7, Timp3, Dynlt5, C20ORF173, Rbm20, Hs1bp3, Reps2, Calcb, Lef1, Colec11, Mtm1, Dsg4, Lgals2, L1cam, Lyrm4, Lrtm2, Reg4, Maob, Vgll1, Id4, Phactr4, Ctns, Tdrd7, Brd1,
Syt9, Mospd2, Mttp, Necab1, Col25a1, Unc5d, Lamp2, Trpm6, Glipr2, Dennd2c, Stard10, Tshr, Scarb1, Klf6, Tyrp1, Gga2, Adamtsl1, Cacna1c, Oas2, Marco, Iqce, Gpr153, Mcub, Tmem167, Tnnt1,
Drd3, Popdc1, Tox3, Chst10, Aqp2, Rab3c, Syt6, Rgs16, Cartpt, Ap4m1, Rasl11a, Nags, Bmal1, Sycp3, Cr2, Zfhx3, Rims3, Akr1e1, Nfatc1, Rcn1, Ybey, Pcdh8, Pla2g3, Selp, Magel2,
Zmat4, Cavin4, Rnf220, Ebi3, Shisal1, Fbxo36, Tnfsf14, Ddah1, Esr2, Tmem8b, Cdk18, Suv39h2, Loxl2, C9ORF142, Terf2, Prkg2, Shc1, Lrrtm1, Ankrd2, Gbx2, Pcdhb3, Pappa2, Hrh3, Far2, Snrnp35,
Rhoc, C19ORF57, Lrrtm2, LOC101929327, Flnb, Pyy, SERPINA1, Ntng1, Pdp1, Siglecl1, Tbck, Gss, Nanos1, Tom1, Rbfox1, Nanos3, Phf20, Nsfl1c, Plekhg1, Neb, Gjc1, Prkch, Zfp341, Rab37, Tlr9,
Galnt5, Rreb1, Cacna1g, Il18rap, Banf2, Klhl14, Sh3kbp1, Osr2, Dsg3, Ifnb1, Rtl3, Fem1c, Cep152, Snapc2, Uros, Slc29a1, Entrep1, Inpp5a, C17ORF74, Gli2, Cldn19, Rora, Tekt5, Maoa, Tmem168,
Prkcd

Down-regulated or lower (300):
Aard Ablim2 Acadvl Acer1 Actl7b Adat2 Adgra3 Aimp2 Alg1 Ankle1 Aplnr Apol8 Arl5a Arl5b Arrdc2 Asb12 Atmin Atp10b Atp2c2 Bcl2l10 Bcl9l Bdkrb1 Best2 Bhmt Bloc1s3
Blzf1 Bmp8a Bmpr1a Brd3 Brd8 Bub1 C11ORF65 C11ORF86 C18ORF54 C2ORF42 C3ORF20 C5ORF63 C8b C8ORF58 Cacybp Castor1 Catsper1 Cblc Ccdc39 Ccdc63 Ccdc66 Ccr8 Cd177 Cd96 Cdk1
Cdk2ap1 Cdkn2aip Cdkn2b Cdx2 Cep192 Chchd1 Chrna7 Chst15 Ckap2l Clec12b Clec16a Cmtm3 Cmtm7 Cntf Col4a6 Copb2 Cox16 Cpn2 Creb3l3 Cryba1 Crygs Cstf2t Ctsh Cyb5r1 Cyb5rl
Cyp39a1 Dcaf17 Dcaf4 Ddx59 Dennd3 Dennd4c Dhrs7 Dhx38 Dlgap2 Dnajb12 Dnajb13 Dnpep Dop1b E2f3 Efhd1 Erbb2 Esm1 F2rl3 Faim Fam78a Foxred2 Frat2 Frem1 Fst Fundc1
Fut2 Fzd9 G6pc1 Galnt11 Gbp5 Gcgr Gle1 Gnaz Gnmt Gnpda1 Gpr149 Gpr18 Gpr85 Grxcr2 Gtf2e1 Guca1b Gzma Hars1 Hmox2 Hrh4 Hspa14 Hspb6 Htra1 Invs Ipmk
Ipo11 Iqck Itfg1 Izumo1 Jmjd4 Kcnc4 KIAA0586 KIAA1522 Kifc1 Klb Kpna1 Krt4 L3mbtl4 Lgsn Lman2 LOC100129361 Loxl1 Lrrc39 Lrrc55 Lrrc8e Lrrn4cl Lum Lyzl4 Lztfl1 Man1c1
Mcm2 Mcrip2 Melk Minpp1 Mlx Mms22l Mrpl24 Mrps35 Msrb2 Mtf1 Muc13 Nbr1 Nedd1 Nfyb Nkap Nnmt Nr2c2ap Nsmce1 Ntng2 Nufip1 Nup155 Nutf2 Or6b1 Pabpc4 Pan3
Panx3 Paqr3 Pdpn Pdss2 Pdzk1 Peli2 Pgghg Pggt1b Phf6 Pigc Pigg Pinx1 Pipox Pla2g4a Pla2g4b Pla2r1 Plaat3 Plac8l1 Pofut4 Ppil3 Ppip5k2 Prcp Prkci Ptafr Ptger3
Pwp1 Pxk Rab34 Rab4b Rasl11b Rasl12 Rbmx Rbpms Rhod Rhoh Rhoq Rnf144a Rnf185 Rnf19b Rpusd3 Rtp2 Scfd2 Sclt1 Scnn1b Sdhaf3 Selenov Sla Septin6 Shc4 SI
Sinhcaf Skap1 Ski Slc16a4 Slc25a46 Slc26a6 Slc27a2 Slc35a4 Slc39a6 Slc45a3 Slc7a14 Slc7a6os Smad3 Smarca4 Smg6 Snx5 Soat2 Spopl Spred2 Stard13 Stil Stk3 Syn3 Taar6 Taf2
Taf4b Tchhl1 Tex101 Tfap2a Timd4 Tmem101 Tmem135 Tmem207 Tmem218 Tmem221 Tmem231 Tmem60 Tmem9b Tmprss4 Tmprss6 Tmt1b Tnfrsf11b Tpbg Tpp1 Traf3ip3 Trappc2l Trappc4 Tssc4 Ttc24 Ube2d2a
Ube2v1 Ubxn4 Ugt2a3 Ulbp1 Vamp7 Vars2 Vav2 Vkorc1l1 Vnn1 Wdfy2 Wdhd1 Wdr27 Wdtc1 Wnt7a Ypel5 Zc3hav1l Zfp202 Zfp354a Zfp770 Zg16 Zmym1 ZNF14 ZNF362 ZNF384 ZNF438
